Organism: Mus musculus
Source: Enrichr library Allen Brain Atlas 10x scRNA 2021
Set type: marker genes of a cell type
Resource: https://portal.brain-map.org/

Up-regulated or higher (24):
Rassf3, Mpdz, Afap1, Mrpl45, Cited2, Lancl1, Amot, Ctla4, Dnmbp, Rpl13a, Eepd1, Fgf9, Plekho1, Ints6l, Tbl1x, Dchs2, Nrg2, Fgf13, Adamts17, Arhgef37, Dclk2, Tox2, Pnoc, Kcns3

Down-regulated or lower (42):
Cadm1, Grid2, Marcks, Hycc2, Sez6l, Smim48, Apba2, St6galnac5, Glrb, Entrep2, A230006K03Rik, Bmerb1, Akt3, Plekha5, Tnik, Kcnq3, Tmeff2, Gng13, Gda, Grm7, Dip2c, Camk2b, Ryr2, Grid1, Lrfn5,
Hivep3, Syne1, Dync1i1, Stmn1, Prox1, Prkcg, Brinp1, D430041D05Rik, Tspan13, Hecw1, Camk2n1, Pcdh7, Arfgef3, Nos1ap, Pgm2l1, Asic2, Runx1t1

Gene set: Mouse 3 Lamp5 Lhx6
